Primary biliary cirrhosis
Homo sapiens, Enrichr library PheWeb 2019

Set type: genes mapped to variants associated with a trait
Resource: http://pheweb.sph.umich.edu/

Genes (14):
- NT5DC2 (5'-nucleotidase domain containing 2)
- TSBP1 (testis expressed basic protein 1)
- SCNN1G (sodium channel epithelial 1 subunit gamma)
- HLA-DRB5 (major histocompatibility complex, class II, DR beta 5)
- HLA-DRA (major histocompatibility complex, class II, DR alpha)
- HLA-DQA1 (major histocompatibility complex, class II, DQ alpha 1)
- NT5DC3 (5'-nucleotidase domain containing 3)
- BTNL2 (butyrophilin like 2)
- TRIO (trio Rho guanine nucleotide exchange factor)
- MAGEE2 (MAGE family member E2)
- NOTCH4 (notch receptor 4)
- CDH7 (cadherin 7)
- ZNF610 (zinc finger protein 610)
- RGS3 (regulator of G protein signaling 3)
